# Gm6344

Organism: Mus musculus
Source: miEAA, NPInter mature

microRNAs (11):
mmu-miR-488-3p mmu-miR-127-3p mmu-miR-96-5p mmu-miR-500-3p mmu-miR-450a-5p mmu-miR-182-5p mmu-miR-590-5p mmu-miR-412-5p mmu-miR-670-3p mmu-miR-6370 mmu-miR-7220-3p
